Organism: Caenorhabditis elegans
Source: Alliance of Genome Resources disease annotations
Evidence codes: IEA electronic annotation

Associated genes (4):
- srp-2 (Serpin domain-containing protein): implicated via orthology, IEA based on SERPING1 (Hsa)
- srp-6 (Serpin domain-containing protein): implicated via orthology, IEA based on SERPING1 (Hsa)
- srp-7 (Serpin domain-containing protein): implicated via orthology, IEA based on SERPING1 (Hsa)
- srp-8 (Serpin domain-containing protein): implicated via orthology, IEA based on SERPING1 (Hsa)

Disease: hereditary angioedema 1
A hereditrary angioedema characterized by episodic local subcutaneous edema and submucosal edema involving the upper respiratory and gastrointestinal tracts and that has material basis in heterozygous mutation in the C1 inhibitor gene (C1NH, SERPING1) on chromosome 11q.12.1.
Identifier: DOID:0080939
Synonyms: deficiency of C1 esterase inhibitor; HAE1; hereditary angioedema, autosomal recessive; hereditary angioedema type 1; hereditary angioedema type I; HEREDITARY ANGIOEDEMA WITH C1INH DEFICIENCY
Parent terms: is a autosomal recessive disease; is a C1 inhibitor deficiency; is a hereditary angioedema
